Transcription factor: Arntl2 (basic helix-loop-helix ARNT like 2)
Species: Mus musculus
Database: DoRothEA, low-confidence levels D and E
Confidence scale: A (highest, curated) to E (lowest, predicted from motifs or co-expression)

Confidence E, positive mode of regulation (734):
Actg1 Sqle Cdk7 Ptpre Ctf1 Cct5 Neto2 Stat3 Tm4sf1 Mthfd1l Gja6 Gsdmc3 Dsg3 Ube2z Apol10a Maf1 Gtpbp4 Serpinb1a Cyrib Tmem87b Ifitm3 Myd88 Sh3gl1 Elf4 Epha1
Csf1 Marchf3 Cmip Tfr2 Cdk2 Pgm2 Cars1 Mcm3 Samd4 Chst11 Sec24a Clic1 Plin3 Msn Pprc1 Anxa1 Steap1 Aldh6a1 Ttc9 Efhd2 Top2a Fam3c Pdia3 Ifi214 Osmr
Spry4 Zdhhc13 Fkbp1a Lamc2 Plekha4 Gch1 Gstp2 Lxn Csf2rb2 Ubash3b Nampt Nfkbie Aldh18a1 Phyhd1 Slc25a42 Zer1 Vopp1 Pdlim1 Ptgir Wfs1 Plaur Ldhd Hpse S100a10 BC016579
Plscr1l1 Stk40 Mcub Tgm2 Mall Slco5a1 Hrh1 Tnfrsf11b Lgals8 Tmem214 Ugcg Sting1 Ppp4c Rab11a Ppp1r18 Tmbim1 Gskip Col4a1 Atg9b Ahr Hells Tnfaip1 Cxcl16 Slc20a1 Rcc2
Gnai3 Hmga1 Ptpn2 Panx1 Atp2b4 Yars1 Slc11a2 Abi1 Smarca4 Apol10b Atp11c Rcn1 Usp6nl Batf3 Lrrc59 Ssr1 Nus1 Arpc2 Il1rn Tmem167 Ywhah Jak3 Tob1 Mcm6 Dram1
Utp4 Ppp2r2a Pbxip1 Cdc6 Hopx B3gnt5 Map2k3 Gpr68 Mcu Otub2 Nop10 Ttc39a Myof Elovl1 Ckb Sat2 Hmgcr Cnot9 Adamts9 Srp54b Psmd12 Elovl6 Rcc1 Tead4 Kif14
Traf3ip2 Hapln3 Cd44 Capza1 Psmd14 Lims1 Csf2rb Icam1 Ppib Flot1 Itgb3 Capza1b Tiam1 Bex3 Psma6 Lbp Vdr Tnc Espl1 Tnfrsf12a Btbd10 Prps2 H13 Degs1l Ttc22
Rhbdl2 Tagln2 Galnt1 Eno1 Lipg Gckr Degs1 Cct2 Aen Plscr2 Uchl3 Ifngr2 Lrrfip1 Snrpd1 Impdh1 Ncoa7 Ifi208 Slc39a1 Stfa2 Tec Hsp90b1 Nipal4 Fkbp14 B3gnt3 Plod2
Msmo1 Rab3c Trio Cpd Wdhd1 Tpbg Uchl4 Epb41l5 Kcnj15 Ifitm6 Tnfrsf8 Fhdc1 Gnl3 Tmed9 Rpf2 Susd6 Dop1b Psmd11 Nrdc Pvr Tubb5 Spns2 Kctd10 Nln Sh3bp1
H2az1 Golt1b Srp54c Hspa5 Dusp22 Zfp560 Eaf1 Gsdmc4 Rbms1 Vmp1 Cfb Styk1 Baz1a B4galt5 Map7 Lypla1 Tmprss11f Rab38 Adamts14 Shc1 Ormdl2 Golph3 Clspn Il15ra Upp1
Pnp Uhrf1 Rfc2 Trip13 Rbbp8 Diaph1 Ackr1 Csta2 Crybg1 Cdc7 Kazn Entpd7 Trim16 Gk Rab27a Ctsc Pfkp Acot10 Calu Sec61g Itga5 Anxa2 Eif2s2 Chi3l1 Eno1b
Hapln2 Pim1 Slc9b2 Riox2 Macroh2a1 Arf4 Coq10a Sec14l2 S100a2 Ccdc71l Kcnb1 Bace2 Il1a Calr Cmss1 Peli1 Slc39a8 Nup188 Wdr4 Pgm3 Pnp2 Plscr1 Hnrnpr Vdac1 Synj2
Spred3 Sphk1 Lrg1 Gfod2 Spag1 Sinhcaf Dnajb11 Agpat5 Fndc3b Nras Arhgef5 Mettl1 Ereg Tgfa Paics Acacb Sqor Pttg1 Myo1b Cltb Tacstd2 Sec61a1 Fkbp11 Stx6 Mpzl3
Ppp1ca Adam12 Eftud2 Mgat5 Pdia6 Ifitm2 Ptma Tuba1b Acsl4 Hivep2 Abce1 Pdia5 Knl1 Esco2 Rangap1 Dnajc7 Cfl1 Cdkn3 Tpm4 Manf S100a16 Mrps10 Tap2 Nol10 Ldlrad3
Arpc1b Cmas Hmga1b Xpot Gna15 Rrbp1 Pgm2l1 Ezh2 Nherf1 Dcaf12 Il4ra Anxa5 Uck2 Il1rl2 Kcnd3 Niban2 Coxfa4l3 Npas2 Hmgcs1 Cavin2 Kcnk1 Lrp8 Ikbip Bcl10 Adamts3
Ppp4r1 Vps37c Cttnbp2nl Tmem158 Msantd3 Naa15 Gstp1 Serpinb2 Tap1 Galnt14 Arpc5l Brca2 Cdk5r1 Nans Polr3d Syn1 Rgs20 Glrx3 Ulbp1 Stat1 Traf3 Ptbp3 Tmem45b Ostf1 Serpinb3a
Mfhas1 Clec4g Xpo5 Plau Acbd3 E2f3 Tymp Dapp1 Cyp27b1 Taf1b Dmrt3 Msl3 Hivep1 Bloc1s2 Tnfaip3 Csta3 Ide Tbc1d30 Gipc1 Ifi213 Ivd Ctnna1 AW551984 Stfa2l1 Pgd
Eif4e Ppia Nherf2 Lyn Lman1 Adam9 Gnb4 Atp6v1c2 Cdcp1 Ccl20 Acot9 Zfp217 Arxes1 Ifitm7 Serpinb1b Zswim4 Met Spry1 Dynlt5 Cdc42se1 Cmtm6 Arf6 Trnp1 C1galt1 Prss22
Kifc3 Ppa1 Add1 Ggct Mpzl2 Rab27b Aagab Serpinb8 Mvp Ugdh Fam89a Itga2 Tnfrsf1b Hilpda Gal Ifnar1 Rpl22l1 Actr3 Ccl2 Adi1 Mex3a Eri1 Slc6a17 Gprin1 Slc16a7
Fas S100a11 Wdr13 Gart Sox4 Sptlc1 Tubb6 Krt80 Kdelr2 Ckap4 Urb1 Lmnb1 Serpinh1 Rai14 Abhd5 Cstdc6 Timp1 Ywhag Selenoi Sox13 Pbp2 Spsb1 Dennd2d Lamb3 Usb1
Pno1 Fabp5 Fndc4 Abhd17c Dgka Srp54a Bach1 Mars1 Mdfi Ran Eeig2 Tmem54 Slc7a1 Phlda1 Asrgl1 Macc1 Fosl1 Cnksr3 Gprc5a Rexo2 Pacc1 Gnpnat1 Sdr16c5 Runx1 Kras
Klhl5 Grhl1 Cks2 Serpinb1c Septin8 Nav1 Arpc1a Adtrp Il13ra1 Sack1g Relb Srprb Tifa Tpst1 Vcan Hif3a Sec24d Zdhhc5 Ero1a Gars1 Phyh Cbx7 Thbs2 Il1rap Mki67
Sdcbp2 Dnajc25 Srpk1 Dcun1d5 Atp11b Txn1 Pdk2 Cdca7 B4gat1 Ets1 Ankle2 Srsf9 Snx9 Slc30a7 Tnfaip6 Klf5 Xpnpep1 Apol11b Rnd1 Necab3 Snx24 Slc35c1 1810055G02Rik Ehd4 Psmc6
Fcmr Angpt2 Nkd1 Ticam1 Loxl2 Il18bp Irak2 Vwa5a Ampd3 Slc7a11 Ostc Pcsk1 Serpinb3c Atp13a3 Dhx32 Tgfbi Ak4 Apol11a Ptpn3 Lcn2 Serpine2 Gsdmc2 Cnn3 Mctp1 Erp44
Gna14 Tmem165 Nup155 Adhfe1 Pum3 Mak16 Srsf12 Znrf2 Sod2 Serpinb3d Apol6 Tmem154 Rlig1 Spocd1 Stn1 Ptp4a2 A4galt Kynu Ptk6 Rala Abracl Tnfrsf21 Arxes2 Apol9b Arpc3
Pcdh1 Hif1a Dpy19l1 P4ha3 Colgalt1 Mlkl Etv6 Nod2 Noct Kpna2 Cstdc4 Hyou1 Tmod3 Irf8 Nacc1 Gpr85 Ppil1 Gsdmc Shb F11r Nme1 Ppl Ywhaz Pmaip1 Prdm1
Birc3 Tars1 Arl4c Wwc1 Selenbp2 Relt Myo1e Tlcd3a Lap3 Slc28a3 Arap2 Alg8 Lypd5 Nrcam Il24 Nod1 Map4k4 Sec23b Fmc1 Abl2 Serpinb3b Stfa1 Picalm Col4a2 Psma3
Pla2g4d Pdia4 Paqr4 Plekhb2 Ripk2 Hprt1 Tubb2a Pitpnm1 Plbd1 Ndc1 Rarres1 Mbd2 Tomm34 Rnf19b Gpr176 Arsi Serpine1 Perp Cebpg Actn1 Sh3bgrl3 Fn3k Ablim2 Elk3 Cotl1
Tuba1c Csta1 Nudcd1 Rgr Gnl2 Dennd2c Cstdc5 Ftsj1 Nfkb1 Vwa1 Twf1 Pomp Ippk Stfa3 Slc35f2 Nxph4 Snrpf Nabp1 Rnf24 Idh2 Ifnar2 Apol9a Selenbp1 Osbpl10 Ifitm1
Ect2 Rab5a Rfk Gprasp3 Rap1b Hk1 Rps6ka3 Seh1l Chsy3
